Organism: Homo sapiens
Source: ChEA3 tissue library, ovary
Content: genes co-expressed with the factor in samples of this tissue

Co-expressed genes (300):
ZNF781, PSG10P, RP11-478C6.1, ADH7, NT5DC4, OR2AG2, DPY19L2P4, RPL7P25, RPL34P27, MTATP6P17, AC024082.3, ELOCP3, MTND1P3, RP11-97F8.1, ATP5MGP2, RP1-315G1.1, SRSF10P1, RP11-266I3.8, SLC2A7, PLA2G12AP2, RP11-521C20.1, OSBPL9P4, RPL19P1, GAD1, RP11-747H12.3,
OR52A1, RP11-1100L3.4, MTCYBP24, RPS7P11, GHC-1077H7.2, OR2S2, RBM22P7, RP11-443I9.1, RP11-14I17.1, RBM22P6, CTD-2501B8.5, RPL7L1P12, RP11-22C8.1, DRAXINP1, CRYBA4, RP11-379B18.1, RPS3AP14, LLPAC-136A2.1, MYF5, C20orf173, RP11-115P21.1, CTD-2290C23.1, SLN, IGHVII-53-1, RP11-159H20.3,
UBE2V1P9, RP11-388G3.1, AC006987.6, IL27, FAM181B, RPL7L1P11, RP11-768G7.1, AC007279.2, CCT7P1, OR8B9P, RBMS2P1, USP12PY, OR1J2, OR2B6, CTC-559E9.12, PJVK, CDH10, SMARCE1P3, MTND2P5, MTND4P21, RP11-819M15.1, RP11-701P16.3, UBE2F-SCLY, TBC1D28, CTC-458A3.1,
RPSAP33, SULT1C5P, C12orf42, RP11-164H5.1, OSTCP2, CIR1P1, KRT18P27, TYR, PLK4, DNAJC16, NF1P4, TEKT3, SMAD1, CTD-3092A11.3, MYL7, PNLIP, AC003045.1, DMRTC1, DMRTC1B, SLC7A15P, GNRHR, RP11-472B18.1, RP11-1021N1.1, SULT1E1, PRAMEF34P,
RP11-182N22.7, PRAMEF14, ENKUR, SERPINA2, YME1L1, SRSF12, GML, MKRN9P, DMP1, INTS13, DDX6P2, RP4-801G22.3, AGGF1P8, RP11-632K21.3, STK31, CTC-559E9.6, RP1-309K20.6, LHX3, AICDA, CHST8, C1GALT1P2, HMGA1P2, CAMKV, OLFM5P, PSMD10P2,
CDK5R2, FUT1, RPL21P135, IP6K2, CADM1, INSL6, RPL34P1, ENPP7P2, S100PBP, FKBP4P6, LSG1, OPALIN, RP1-131F15.2, MTND5P1, NLRP2B, SIRAL2, RPL7AP60, RALYL, MYO3B, ATCAY, FOXP2, SLC32A1, MYO5BP2, CCR6, NARS1,
SMC1B, RP1-40G4P.1, SPACA7, TUBB8P9, PQBP1, ZNF536, AF186192.5, KHDC1L, RBBP8P1, TRBV29-1, ABCC13, AURKC, CLEC1A, SIX2, RP11-471G13.5, AC002310.17, RXRG, RSPH10B2, RP11-551L14.8, OR2G3, HSD3BP4, SPEF1, RADIL, MAGEB18, NPHS1,
CCNB3, DRC11L, GUSBP8, TRPV6, RP11-403D15.1, GPR4, CTD-2554C21.2, VDAC2P4, RP11-449L13.2, UNC119B, AC006026.1, RP11-694I15.7, RP11-561N12.5, EFCAB8, PES1P2, ZNF20, ZCCHC7, OR7E4P, CCDC102B, USP26, TMPRSS11CP, FTHL17, CCNHP1, FGF1, C1orf50,
DYDC1, OLA1P2, RP11-111H13.1, CORO2B, TUBB8P2, CTB-23I7.3, PRSS42P, RP11-128A6.3, LRRIQ4, KLF14, WDR87, VDAC1P8, RPS3AP12, SYCE2, BTN2A3P, RBMX2P5, PRDM8, VN1R85P, U51561.1, RBMX2, ZCWPW2, SLC7A10, ZNF233, SEPTIN10P1, DIRAS2,
MKRN4P, OR51R1P, AC063976.7, HNRNPA1P6, RP13-88F20.1, VMA21, RP11-462B18.1, RP11-362F19.2, EFTUD2, SPMIP5, TMX3, AC110299.5, TMEM163, ZNF432, ANKRD13C-DT, ALG2, GCNT4, RAPGEF6, KRT8P39, KCNA4, GOLGA7B, RP11-690C23.5, KDM5D, CSH2, ZC3H12B,
RSPH10B, DQX1, CEP126, MTF1, TRPM1, BNIP3P10, ARIH2P1, IDNK, ZNF559, RP11-424C20.2, GPR156, ZNF416, PLCXD3, LINC02898, MSC, TSEN2, OR51V1, NFXL1, TDRD5, ZMYM1, ZNF229, SLC25A6P3, TMC2, ERCC6L, RP11-820K3.3,
C1orf226, AC009120.8, CDH20, TRIM51HP, PKN2, MEIOC, TRIT1, PTPN4, CPLX4, COP1, STOML1, MBTPS2, AC068135.1, AC073310.4, RAP2A, NDRG3, OR8B5P, CASP4, RP11-371E8.4, ZNF654, HOXA6, TRIM39, HMGB1P8, HEMK2, FBXO30

Transcription factor: ZNF404 (zinc finger protein 404)
